# regulation of cell-substrate adhesion

Organism: Homo sapiens
Source: Gene Ontology annotations
Aspect: biological process
Evidence codes: IBA biological aspect of ancestor; IEA electronic annotation; IMP mutant phenotype

Any process that modulates the frequency, rate or extent of cell-substrate adhesion. Cell-substrate adhesion is the attachment of a cell to the underlying substrate via adhesion molecules.

Genes annotated directly (9):
- ATXN3 (ataxin 3): acts upstream of or within, IMP PMID:20637808
- PKP2 (plakophilin 2): involved in, IMP PMID:23884246
- RAC1 (Rac family small GTPase 1): involved in, IEA
- RAC2 (Rac family small GTPase 2): involved in, IMP (occurs in neutrophil; has input FN1) PMID:21167572; IEA
- RAC3 (Rac family small GTPase 3): involved in, IEA
- SPOCK1 (SPARC (osteonectin), cwcv and kazal like domains proteoglycan 1): involved in, IBA
- SPOCK2 (SPARC (osteonectin), cwcv and kazal like domains proteoglycan 2): involved in, IBA
- SPOCK3 (SPARC (osteonectin), cwcv and kazal like domains proteoglycan 3): involved in, IBA
- THBS1 (thrombospondin 1): involved in, IEA

Shown not to apply (1):
- MYADM (myeloid associated differentiation marker)

Further genes annotated to more specific terms (198):
ABL1, ACER2, ACTG1, ACTN4, ACVRL1, ADAM15, AGR2, AJAP1, ALOX15, ANKRD28, AP1AR, APOA1, APOD, ARHGAP6, ARHGEF7, ARL2, BST1, C1QBP, CALR, CAMSAP3, CAPN2, CARMIL1, CASK, CASS4, CCDC80,
CCL21, CCL25, CCL28, CCR7, CD36, CD3E, CDC42, CDH13, CDK6, CDKN2A, CEACAM6, CFL1, CIB1, CLASP1, CLASP2, COL16A1, COL26A1, CORO1C, CORO2B, CRK, CRKL, CSF1, CSPG5, CUL5, CX3CL1,
DAB2, DAG1, DAPK3, DISC1, DLC1, DMD, DMTN, DOCK1, DOCK5, DUSP22, DUSP3, ECM2, EDIL3, EFEMP2, EFNA5, EMID1, EMILIN1, EMP2, EPHA1, EPHA3, FAM107A, FBLN1, FBLN2, FERMT1, FERMT2,
FGA, FGB, FGG, FLNA, FN1, FUT1, FZD4, FZD7, GBP1, GCNT2, GDPD2, GFUS, GPM6B, GREM1, GSK3A, GSK3B, HACD1, HAS2, HOXA7, HPSE, HRG, HTN1, ILK, IQSEC1, ITGA5,
ITGB1BP1, JAG1, JAK2, JUP, KANK1, KDR, LDB1, LEF1, LIMCH1, MACF1, MAP4K4, MDK, MELTF, MINK1, MIR183, MIR192, MIR29C, MIR503, MIR92A1, MIR939, MMP12, MMP14, MYADM, MYOC, NDNF,
NEDD9, NEXMIF, NF1, NF2, NOTCH1, NPNT, NPY, NRP1, OLFM4, OSBPL3, P4HB, PDGFB, PDPN, PEAK1, PHLDB2, PIK3CB, PKHD1, PLAU, PLEKHA2, PLET1, PLG, PLPP3, POSTN, PPM1F, PRKCA,
PTEN, PTK2, PTK2B, PTPN1, PTPRA, PTPRJ, PTPRO, RAB40C, RASA1, RCC2, RELL2, RHOA, RHOD, RIN2, RNF7, ROCK1, ROCK2, RRAS, RREB1, S100A10, SDC4, SEMA3E, SERPINE1, SFRP1, SKAP1,
SLC9A1, SLK, SMAD3, SPRY4, SRC, STK4, TACSTD2, TBCD, TEK, TESK1, THY1, TLN1, TRIOBP, TSC1, UNC13D, UTRN, VAPA, VCL, VEGFA, VIT, WASHC2C, WNT1, WNT4

Identifier: GO:0010810
Parent terms: is a regulation of cell adhesion
Regulates: regulates cell-substrate adhesion
Child terms with annotated genes: regulation of cell-matrix adhesion (127); positive regulation of cell-substrate adhesion (110); negative regulation of cell-substrate adhesion (66); regulation of substrate adhesion-dependent cell spreading (58); regulation of substrate-dependent cell migration, cell attachment to substrate (3)
